PFOCR Pathways 2023
Organism: Homo sapiens
Source: Enrichr
Each entry lists genes read from a pathway figure of a published paper.

PMC4312878 F3: HNRNPL, IL16, STAT3, CCL5, IL18
PMC6237706 F6: STAT1, STAT2, STAT3, STAT4, STAT6, STAT5A
PMC4383535 F3: PKM, TRA, TRH, ADM, ALDOA
PMC4314091 F1: RNF43, APC, TEF, LRP6, LRP5
PMC4314111 F2: HDAC1, DNMT3A, DROSHA, AGO1, CTCF, EZH2
PMC4314529 F1: SLX4, MUS81, USP1, BRCA1, FAN1
PMC7090099 F3: ACE, DAP, CAT, RILP, GIP
PMC4315929 F7: HDAC6, PLK1, CIMAP3, DVL2, CEP83, CEP97, CEP290, TTBK2
PMC4316180 F3: FAS, TRADD, FADD, TNF, TRAF2
PMC4316204 F2: CDKN1B, TH, MMP14, MMP2, MMP9, MMP11
PMC4316382 F2a: HHAT, SOX2, SMO, ECT2, MMP10
PMC4316787 F3: SOCS3, SP1, STAT3, LBP, HMOX1, TYK2, JAK1
PMC3072659 F1: BCL9, EGF, APC, HGF, LRP6, LRP5, GRB2
PMC4317900 F3: IL15, STAT3, JAK3, JAK1, JAK2
PMC4318143 F8: SMO, DLG5, GPR161, GLI2, KIF7, GLI1, GLI3
PMC4320218 F1: IRS1, RHEB, IRS2, MLST8, ULK1, TSC1, RICTOR, MTOR
PMC4322524 F1: GSK3B, SHH, APC, LRP6, LRP5
PMC4322534 F3: SOX2, STAT3, LIF, LIFR, NANOG, GRB2, MTOR, KLF4
PMC4322535 F3: HDAC5, SMAD5, CXCR4, SMAD1, NANOG, CD44
PMC4322894 F1: CXCL12, PPA2, BAD, CXCR4, CRK, CDC42
PMC4323349 F1: GCLC, CAT, ALDH2, CYP2E1, GCLM
PMC4323494 F9: IL1B, EBP, TAB2, TAB1, NLK, ATF5
PMC4324580 F5: PCNA, CDK6, CDK4, E2F1, SUV39H1, CDK2, ATF6, DHFR
PMC4324900 F4: AHI1, SYK, PTPRK, THEMIS, SHE
PMC4325706 F4: DAO, BCR, BOLL, CD19, BCL10
PMC4326572 F1: RHEB, SLC1A5, ULK1, AMBRA1, ATG13
PMC4326575 F1: IFT20, PDGFRA, SMO, ULK1, ATG7, MTOR, ATG5
PMC4326607 F1: TGFB1, ATF2, SMAD3, SMAD2, SMAD4, TAB1, SMAD7, SMAD6
PMC4326712 F2: RHEB, GAB2, BAX, GRB2, MTOR
PMC4327859 F1: MKKS, MYD88, TRAF6, IRAK1, IRAK4, TAB2, TAB1, TLR4
PMC4328972 F1: PPARA, FAS, NLRP3, CD36, TLR4
PMC4329227 F2: SRC, TIGAR, RPE, MYC, ATM, MTOR, TKT
PMC4329480 F1: PINK1, BNIP3, CLEC16A, USP30, C3
PMC4329815 F3: PAK1, ABI1, NGF, ARF6, GIT1
PMC6245608 F3: IRS1, RHEB, TFEB, ULK1, FOXO3, FOXO1
PMC7057837 F1: FANCI, CDKN1A, FANCD2, GADD45A, BAX, ATM, ATR, MDM2
PMC4333106 F2: SULT2A1, CYP17A1, STS, CYP11A1, SRD5A1, SULT2A6, SULT2A5, SULT2A4
PMC6530347 F2: THRB, THRA, DIO1, DIO2, DIO3
PMC4333878 F1: STAT1, STAT3, FAS, BAX, BID, FOXO1
PMC4334071 F2: CYP11A1, GRB2, MTOR, SHE, CYP19A1, RAF1
